Organism: Mus musculus
Source: miEAA, miRWalk GO mature

microRNAs (5):
mmu-let-7c-5p mmu-miR-449a-5p mmu-miR-451a mmu-miR-466l-3p mmu-miR-709

microRNA set: GO0002904 positive regulation of b cell apoptotic process
